negative regulation of proteasomal ubiquitin-dependent protein catabolic process
Saccharomyces cerevisiae S288C, Gene Ontology annotations

Any process that stops, prevents, or reduces the frequency, rate or extent of the breakdown of a protein or peptide by hydrolysis of its peptide bonds, initiated by the covalent attachment of ubiquitin, and mediated by the proteasome.

Identifier: GO:0032435
Synonyms: down regulation of proteasomal ubiquitin-dependent protein catabolic process; down-regulation of proteasomal ubiquitin-dependent protein catabolic process; downregulation of proteasomal ubiquitin-dependent protein catabolic process
Parent terms: is a regulation of proteasomal ubiquitin-dependent protein catabolic process; is a negative regulation of proteasomal protein catabolic process; is a negative regulation of ubiquitin-dependent protein catabolic process
Regulates: negatively regulates proteasome-mediated ubiquitin-dependent protein catabolic process
Child terms with annotated genes: negative regulation of anaphase-promoting complex-dependent catabolic process (1)
Aspect: biological process
Evidence codes: IDA direct assay; IMP mutant phenotype

Genes annotated directly (1):
- PTH2 (aminoacyl-tRNA hydrolase): involved in, IDA PMID:17082762; IMP PMID:17082762

Further genes annotated to more specific terms (1):
MND2
